Organism: Mus musculus
Source: Alliance of Genome Resources curated wild-type expression
Aspect: anatomical structure

Genes expressed here (12):
- Cd24a (CD24a antigen): (TS28, RNA in situ)
- Cdh1 (cadherin 1): (TS28, RNA in situ)
- Dnmt1 (DNA methyltransferase 1): (TS28, RNA in situ)
- Dnmt3a (DNA methyltransferase 3A): (TS28, RNA in situ)
- Kdm1a (lysine (K)-specific demethylase 1A): (TS28, RNA in situ)
- Lrp5 (low density lipoprotein receptor-related protein 5): (TS28, RNA in situ)
- Sprr1a (small proline-rich protein 1A): (TS28, RNA in situ)
- Wnt2 (WNT family member 2): (TS28, RNA in situ)
- Wnt3a (WNT family member 3A): (TS28, RNA in situ)
- Wnt4 (WNT family member 4): (TS28, RNA in situ)
- Wnt5a (WNT family member 5A): (TS28, RNA in situ)
- Wnt7b (WNT family member 7B): (TS28, RNA in situ)

Structure: intermediate cell layer of prostatic urethra
Identifier: EMAPA:32299
Parent terms: part of epithelium of prostatic urethra
